auxotrophy (L-aspartic acid)
Saccharomyces cerevisiae S288C, Saccharomyces Genome Database phenotype annotations

Parent terms: is a auxotrophy

Genes whose perturbation gives this phenotype (1):
- AAT2 (aspartate transaminase AAT2): null, classical genetics PMID:35621265; reduction of function, classical genetics PMID:35621265
